# amelogenesis imperfecta type 4

Organism: Drosophila melanogaster
Source: Alliance of Genome Resources disease annotations
Evidence codes: IEA electronic annotation

An amelogenesis imperfecta which can has material basis in mutation in the DLX3 gene.

Associated genes (1):
- Dll (Distal-less): implicated via orthology, IEA based on DLX3 (Hsa)

Identifier: DOID:0110053
Synonyms: AI4; AIHHT; Amelogenesis Imperfecta, Hypomaturation-Hypoplastic Type, with Taurodontism; amelogenesis imperfecta type IV; HYPOMATURATION-HYPOPLASTIC AMELOGENESIS IMPERFECTA WITH TAURODONTISM
Parent terms: is a autosomal dominant disease; is a amelogenesis imperfecta
